Gene set: hsa-miR-4652-3p
Species: Homo sapiens
Database: Harmonizome dataset TargetScan Predicted Conserved microRNA Targets
Link: http://www.targetscan.org/cgi-bin/targetscan/vert_70/targetscan.cgi?mirg=hsa-miR-4652-3p
Set type: microRNA
Association: target gene-microRNA associations predicted using conserved miRNA seed sequences
Measurement: association by computational motif search

Genes (571):
ZNF407, H2AJ, CACNG2, MBOAT2, POU3F2, LNX1, TM9SF2, GARIN2, LRP3, ARL4C, ATXN7L2, MMP24, B4GALNT3, DMTF1, TERF1, SP4, SEZ6L2, CNOT4, LRRC8C, HIPK2, AK5, KCTD12, PLEKHH1, WNK3, SYTL5,
USP15, SYNGAP1, TSLIG1, MORF4L2, ELAVL1, GTF2I, SCML1, ITGA2, MEF2C, KLF14, DOCK2, VAX1, SLC4A4, TXNDC17, COL11A1, PCDHB9, NSUN7, PNO1, PDGFA, GATAD2B, PLXNA2, DNAJB6, TCF12, ATP6V1C1, TRPA1,
PEX13, HCN4, SLC38A1, SCEL, CLDN22, RPL22, CACNA2D2, CNKSR2, ASXL2, NRG2, SLC2A2, FAM120A2P, STAB2, ZBTB7A, TMX1, KIF21A, ETS2, FAM217B, TDRD9, NOX4, NSUN6, RASSF8, CPNE8, ING3, IL6ST,
PDGFRL, PIK3R1, MOB3B, CDH17, CTDSPL, COIL, F9, GRPEL1, ZNF576, NDUFA6, SUSD4, RBMS3, CLEC7A, LAT, WDR26, HOXD13, ANK3, A1CF, DIPK1A, ZNF3, AOC3, SGTB, TRIQK, RNF13, PGM2L1,
ANKRD17, GRIA3, GOLT1B, RGS7BP, POLI, NCCRP1, CALML4, TMEM120A, LASP1, PAX2, ARNT, ATRX, SPMIP4, TBL1XR1, POU2F2, SAMD8, SORD, CAB39L, SPRY4, GRHL2, SLC13A1, MPDZ, ZBTB35, MAFB, PLPPR2,
U2SURP, MRPL19, SLC39A5, PCSK1, NEK9, CREB3L1, NDFIP2, BORA, CTNNBIP1, EAF1, MARCHF6, RAD23B, PLEKHM1, PTPN12, IGFBP4, CYP4X1, PCDHGA12, PCDHGB1, PCDHGB7, PCDHGB6, PCDHGB5, PCDHGB4, PCDHGA8, PCDHGC5, PACSIN1,
ANO8, FBXO33, PABPC1L2B, GCM1, HERPUD2, PCDHGA10, PCDHGB2, PCDHGA5, SORCS3, PCDHGA11, PCDHGA6, PCDHGB3, PCDHGA9, PCDHGA4, TPM4, PCDHGA1, PCDHGC4, PCDHGC3, USP34, PCDHGA2, PCDHGA3, PCDHGA7, C7, ACVR1C, CBL,
FAM131B, CFAP91, NLRC3, IRF2BPL, NDEL1, DMRT1, KCNAB1, REPIN1, SMPD3, TIFAB, ACVRL1, DCAF12, AOX1, CTBP2, RAB14, CLYBL, IFRD2, NLGN1, LTBP1, BCLAF1, CCN1, FADD, NDUFB4, DCDC1, SP100,
STARD9, ARHGAP11B, CR1, NAMPT, GAS2, ZFHX2, ANGPT2, MPP2, UCK2, DENND11, ACVR2B, NRP1, MRPS14, GPR12, XYLT2, CDC50B, TOMM40, ALG9, ANKRD50, ZNF280D, SLC71A2, PHOSPHO1, NWD1, TOE1, C12orf42,
SSX2IP, SNX4, DOK6, HS3ST3B1, KCNC1, PRRC2C, TCEAL7, MATN1, FMR1, MYRIP, ZFHX3, GAS6, DMC1, NMT2, RAMAC, DESI1, BRD3, MAGI2, SH3GLB1, PTGS2, CSRNP3, BMPR2, TBC1D10A, PAPPA, OVOL2,
FOXO4, SUFU, UBE3C, CTDSPL2, RBIS, SLC38A4, NEK3, HTR7, ZER1, ATAD2B, RAB5B, CDC42BPA, CDH4, THBD, UBE2D3, TTBK1, C1orf56, SLC6A6, CACNG7, ANTXR1, INSIG2, EIF4H, SLCO4C1, NPR3, SRSF3,
MAML2, ATP2B1, AGL, BICD2, ERO1B, CLLU1, KCNN3, PARD3B, KCNK10, DKK2, SPCS1, WDR33, ATP5F1A, SFMBT2, SLC30A8, HNRNPA2B1, TMEM161B, DCBLD2, SHISA9, FUBP3, COXFA4L2, LUC7L3, WNT11, ATXN2, CHD1,
ETF1, DLG3, SRSF12, TENM4, PRKD1, ZNF292, TRIM39, SPRTN, CCDC25, LSM8, KPNA4, LRIF1, SLC29A1, ABCE1, ITSN2, FGF13, TMPO, SYN3, CARF, OXSR1, GNB4, STX6, LEMD3, RIMKLA, ABCA12,
HEATR1, GPR180, SSR3, ATXN7L1, FOXP2, NRIP1, EEF1AKMT2, SORL1, ZNF24, ZCCHC14, BDP1, KIAA1210, STAG2, PDS5A, EYA4, CTDP1, XYLT1, UTY, ADK, KIAA1671, RAB2A, TGIF2, PPP1CA, RASAL2, TAOK3,
SERBP1, KDM6A, POLR2C, SLC30A5, AEBP2, AMOTL1, DNAJC21, LAMTOR3, WDR76, MAB21L1, NAA16, MTOR, RCC1, SLC22A23, ZNF652, SPOPL, SGCD, CUL5, HNRNPA3, ARHGEF3, CSNK1G2, NEUROD4, EDAR, MME, SYAP1,
POLR1A, FOXO3, B3GAT1, SMAD4, PSMF1, SMDT1, NFYA, OTUB2, PDAP1, PRKAA1, CNBP, BMP7, MCL1, ANKRD49, WWC3, IFT70A, ZNF706, ASH1L, STYX, MCOLN2, PCSK2, RUNX1T1, ZNF654, TCF7L2, ZCCHC24,
SFI1, FZD3, NKIRAS2, EFTUD2, TGFBR1, DACH1, APC, RTL3, KCNC4, MAT2A, MBNL3, TXLNB, ILDR2, ANAPC16, SKA2, TMEM143, ADCY7, ATP2C2, TNRC6B, GOSR2, AP3M1, CXADR, CCDC152, CRTAP, EGLN1,
ARHGEF12, MRPS25, ZC3H14, INTS2, MICU3, MATR3, PTCHD1, DHX33, MTF2, HDX, BTBD9, MIA3, LINC03122, DSEL, ARHGEF9, NFIA, ZSWIM6, NDFIP1, ARHGAP42, DENND5B, GDNF, HAPLN1, SORT1, CALCOCO2, FAM169A,
ATP13A3, GRAMD4, PDSS2, EPB41L1, TNRC6C, NSF, TFAP2A, SMC1A, ATG7, IRF6, ZBTB18, MKLN1, GNAI3, ZFHX4, RIC3, SH3KBP1, OTP, GPR26, MRPL35, RAB29, COX15, TSPYL4, IL22RA2, DCC, NHS,
DCX, PRKCE, RIMKLB, TMEM132B, SUZ12, IGF2BP2, FAM78A, IGF1R, ZNF518A, COLGALT2, CHST11, CILK1, RUNX1, AKAP5, TANC2, TLL2, AMOTL2, KCNJ10, PDE4D, HPSE, NMNAT2, BCAT1, IRF4, VMA21, PGAP1,
ENAH, CALCRL, ZNF516, SSPN, BCL2L2, NFAT5, ATRN, PALM2AKAP2, CDON, HAPLN4, GATC, PCDH11Y, PTER, DHDDS, RAB35, GPC6, SLC25A53, FRMPD4, CREBZF, TSHZ2, VPS53, SCAI, LDLRAD4, OSBPL3, NKD1,
PLCL1, TTPAL, SESTD1, MCTS1, CLEC5A, AAK1, MTHFSD, SLC1A2, FOXP4, MLLT6, TNPO1, FEM1C, RC3H1, KLF13, ONECUT2, EIF5A2, MLEC, PDK3, ARHGAP19, ASPNAT, METTL8, ANKRD12, VAMP4, TLCD2, PRDM10,
TMEM164, PRTG, OTULINL, MAPK1, OPCML, SLC24A2, ATP7A, SLC30A7, ENTPD1, DNAL1, TBC1D30, RAP2B, CD84, SLC24A4, ELAVL3, ZNF445, LIFR, MTMR6, TNNI1, ALPK3, CNOT6L
